# macrophage activation (GO:0042116)

Organism: Rattus norvegicus
Source: miEAA, GO Annotations indirect mature

microRNAs (3):
- rno-miR-181c-5p
- rno-miR-27a-3p
- rno-miR-199a-5p
